Gene set: JSC-1
Species: Homo sapiens
Database: Harmonizome dataset COSMIC Cell Line Gene Mutation Profiles
Description: disease: B cell lymphoma (metastatic site: peritoneal cavity) (Cell Line Ontology, CLO_0007039)
Set type: cell line
Association: gene-cell line associations by mutation of gene in cell line
Measurement: gene mutation by data aggregation

Genes (1081):
A1BG, AADACL4, ABCA10, ABCA13, ABCB5, ABCB8, ABCC10, ABCC6, ABCE1, ABCG2, ABCG4, ABLIM3, ABRAXAS1, ABTB2, ACAA2, ACE2, ACLY, ACSF3, ACTL9, ACTN2, ADAM12, ADAM33, ADAMTS18, ADAMTS7, ADAR,
ADAT1, ADCY9, ADD2, ADGB, ADGRD1, ADGRF4, ADGRF5, ADGRG4, ADGRG5, AFAP1L2, AIFM3, AIP, AK1, AKAP8L, AKNA, AKR1C4, ALDH4A1, ALKBH8, ALOX12B, ALOXE3, ALPI, ALPP, AMPD2, AMZ2, ANGPTL1,
ANK3, ANKFN1, ANKFY1, ANKHD1, ANKHD1-EIF4EBP3, ANKMY1, ANKRD17, ANKRD30B, ANKRD36, ANKS6, ANLN, ANO4, ANO6, ANO8, ANXA10, AOC3, AP2B1, AP3D1, AP5M1, APBB3, APEH, APOB, APOBR, APP, ARB2A,
ARHGAP26, ARHGAP30, ARHGAP42, ARHGDIB, ARHGEF11, ARHGEF19, ARID1A, ARID5A, ARIH1, ARL2BP, ARSF, ART1, ASCC3, ASPH, ASXL3, ATAD2B, ATAD3C, ATAD5, ATF7IP, ATM, ATP10B, ATP13A4, ATP2A2, ATP6V1E1, ATP8A1,
ATRN, AURKC, AXIN2, B3GNT7, BAHCC1, BAZ1A, BAZ2A, BCL9, BCOR, BEND4, BHLHE40, BIN2, BLTP1, BMF, BMPR1A, BRCA1, BRCA2, BRINP2, BYSL, CA2, CA5A, CACNA1G, CACNB2, CADPS2, CAMSAP1,
CAMSAP2, CAPN15, CAPN3, CARMIL3, CASP8, CATSPER3, CBFA2T2, CCDC152, CCDC40, CCDC80, CCDC88A, CCDC93, CCNI, CCP110, CCR6, CCR7, CCT5, CCT7, CD109, CD163L1, CD164L2, CD248, CD276, CD300LF, CD5,
CDC25B, CDC42EP1, CDCA2, CDH1, CDH11, CDH13, CDH18, CDH3, CDHR1, CDK11A, CDK11B, CDYL2, CELF6, CELSR3, CEP170, CEP290, CERCAM, CERS6, CFAP100, CHAF1B, CHD6, CHD8, CHN2, CIB3, CLRN2,
CMTM5, CNKSR1, CNNM2, CNOT12, CNOT9, CNTLN, CNTN2, CNTN4, CNTN6, CNTNAP1, COBL, COL14A1, COL19A1, COL23A1, COL24A1, COL6A3, COL6A6, COMMD2, COPG1, COPS7A, COQ10A, CORIN, CORO2A, COX20, CPAMD8,
CPSF1, CPT1C, CRK, CRMP1, CRYGA, CSMD2, CST1, CST3, CSTF2, CTAGE1, CTDNEP1, CTHRC1, CTSC, CUL9, CXADR, CXXC5, CYB5R3, CYP1A1, CYP2C19, CYP2C8, CYP2D6, CYP2S1, DAAM2, DAGLB, DAPK2,
DBF4B, DCBLD1, DCDC2, DCHS2, DCLK1, DCTN4, DDX23, DDX60, DEDD, DENND4A, DGAT1, DHRS9, DHX36, DIDO1, DIPK1B, DLAT, DLC1, DLGAP2, DLL3, DLST, DMC1, DMD, DMWD, DMXL1, DMXL2,
DNAAF4, DNAH1, DNAH14, DNAH2, DNAH5, DNAH7, DNAH9, DNAJB11, DNAJC11, DOK4, DPYSL3, DRAP1, DRC3, DRD1, DSCAM, DSG3, DST, DSTYK, DTNA, DTX2, DUOX2, DVL1, DYNC1I2, DYNLT2B, DYRK1B,
DYSF, EBF4, ECD, ECM2, ECT2L, EDAR, EDC4, EEF1D, EEF2K, EEFSEC, EFCAB8, EHBP1, EHD2, EHD3, ELL2, EME2, ENC1, ENDOV, ENPP3, EP400, EPB41L2, EPHA3, EPHB4, EPRS1, ERBB3,
ERLEC1, ERO1A, ERP27, ESPL1, ETNK1, ETNPPL, EXOC2, EXOC5, EXTL3, EZH1, EZH2, F5, FAM120A, FAM135B, FAM13C, FAM20B, FAM81A, FANCM, FARS2, FASN, FASTKD5, FAT3, FBXL7, FBXO10, FCGBP,
FCRL5, FERMT2, FEZ2, FGD5, FGF14, FGFR3, FHOD1, FOCAD, FOLR3, FOXC1, FOXP2, FOXRED1, FREM1, FREM2, FRMD3, FRY, FZD2, FZD9, GABBR1, GABRA4, GABRA6, GABRG3, GABRR1, GALNT17, GALNT3,
GALNT6, GAREM2, GBP2, GCNT3, GDF6, GIGYF1, GINS2, GLCE, GLI1, GLIS3, GMEB2, GNAI1, GNPDA1, GOLGA6C, GP1BA, GPATCH8, GPC1, GPCPD1, GPHN, GPLD1, GPR156, GPR22, GPR75, GPRIN3, GRIA4,
GRID2, GRIK2, GRIP1, GRM4, GRM7, GSDMB, GTF2F1, GUF1, GYG2, GYPE, GYS2, H2AC8, H4C5, HARS1, HAVCR1, HCN1, HDAC6, HDAC9, HDHD2, HDHD5, HECW2, HERC2, HHAT, HHIP, HIPK1,
HIPK3, HIVEP2, HLA-A, HLA-B, HMCN1, HNRNPC, HNRNPH3, HPS5, HS6ST3, HSP90AA1, HTR1A, HTR1B, HTR3B, HTT, HYDIN, HYOU1, ICAM1, ID2, IDH2, IDNK, IFNA13, IFRD2, IGF2, IGF2R, IGSF3,
IGSF9B, ING1, INPP5K, INSR, IPCEF1, IQCE, IQGAP2, IQGAP3, IQSEC1, IRF2BP2, ITGA6, ITGAL, ITGAV, ITGAX, ITSN1, IZUMO1, JAKMIP2, JCAD, KALRN, KATNA1, KCNC2, KCND2, KCNH6, KCNJ2, KCNK18,
KCNK9, KCNN4, KCTD16, KCTD7, KCTD8, KDELR3, KDM1B, KDM2B, KDM4C, KIAA0319, KIAA1217, KIAA1549, KIAA1671, KIDINS220, KIF16B, KIF17, KIF23, KIF3B, KIR2DL3, KIR2DS4, KLF3, KLHL17, KLHL9, KMT5B, KPNA7,
KRABD3, KRT10, KRT79, KRT86, KY, LAMB2, LAMB4, LCLAT1, LCMT2, LEKR1, LHX3, LILRA2, LINGO4, LMAN1L, LMBRD1, LMO7, LMTK2, LONRF1, LOXHD1, LPCAT2, LPIN2, LRBA, LRP10, LRP1B, LRRC10B,
LRRC20, LRRC66, LRRC71, LRRIQ1, LRRN3, LRRTM1, LRRTM4, LTA, LTF, LUZP4, LYPLA1, LYRM7, LYST, LZTS1, MAB21L3, MACF1, MAD2L1, MAGEB2, MAGEC3, MAML3, MAN1A1, MAP3K19, MAP3K2, MAP3K8, MAPK10,
MAPT, MARCKSL1, MAT1A, MBD5, MCF2L2, MCHR2, MCMBP, MCOLN3, MCTP1, ME3, MED13, MED15, MED30, MED4, MED9, MEGF8, MEIS3, MEP1A, METTL17, MGA, MGAT1, MICB, MIS18A, MKI67, MLLT1,
MMD2, MMEL1, MNMIP1, MPDZ, MRPS12, MRTFB, MSH5, MTCL2, MTF1, MTFR1, MTHFD1, MTHFD1L, MTHFR, MTNR1A, MUC12, MUC16, MUC19, MUC6, MYBBP1A, MYBPC2, MYH11, MYH15, MYH7, MYH7B, MYH8,
MYL6, MYO10, MYO1A, MYO5B, MYOM2, NAA16, NAGK, NALCN, NBEA, NBEAL1, NBPF10, NBPF20, NBR1, NCAM1, NCAPD3, NDST3, NDUFV3, NEIL3, NEK10, NEK9, NEUROD6, NFATC3, NFIX, NICN1, NID1,
NINJ2, NIPBL, NLK, NLRC3, NLRP14, NLRP8, NMRK1, NODAL, NOL4, NOX3, NOX4, NPFFR2, NR2F1, NR3C2, NRAS, NRG1, NSUN6, NTNG1, NUDT1, NUP133, NUP58, NXF1, NXPE1, OBSCN, OCIAD2,
ODAD2, ODAM, ODF2, OFD1, OGFR, OGT, OIP5, OR10A6, OR10G6, OR10H1, OR10S1, OR10Z1, OR14K1, OR1L4, OR1L6, OR2K2, OR2T27, OR2W1, OR2Z1, OR4C15, OR5AS1, OR6K3, OR6V1, OR8J3, ORC2,
ORC3, OSGIN1, OTOA, P2RX7, P4HA3, PADI4, PAK3, PAPPA, PAPPA2, PAQR6, PARP1, PCDH10, PCDH11Y, PCDH15, PCDHA3, PCDHA7, PCDHB1, PCDHB15, PCDHB16, PCDHB7, PCDHGA3, PCDHGA5, PCDHGB4, PCDHGB6, PCDHGC3,
PCNT, PCNX3, PCSK4, PCSK5, PDCL2, PDE4A, PDE5A, PDLIM5, PDPK1, PDS5A, PELP1, PER3, PEX1, PFN1, PGGHG, PGM2, PGR, PHACTR3, PHETA2, PHF10, PHF8, PHIP, PIEZO1, PIK3C2A, PIK3R4,
PIMREG, PKD1, PKD1L1, PKDREJ, PKHD1, PKNOX2, PLA2G4A, PLA2G7, PLCE1, PLCH1, PLCL2, PLD1, PLEC, PLEKHA4, PLEKHB2, PLEKHH1, PLOD1, PLXDC2, PLXNA2, PLXNA4, PLXNB1, PNMA8A, PNN, PNPLA6, PNPT1,
POLDIP3, POLH, POLR1A, POP5, POSTN, POU1F1, POU3F4, PPCS, PPEF2, PPFIBP1, PPIG, PPIP5K2, PPL, PPP5C, PPRC1, PRAMEF1, PRAMEF2, PRDM2, PRICKLE4, PRKD2, PRPF39, PRR14L, PRRG4, PSMB6, PSMC4,
PTDSS1, PTPN1, PTPN3, PTPRG, PTPRZ1, PUS1, PXDN, PYCR2, PYGM, RAB3GAP1, RABGAP1, RABGEF1, RABGGTA, RABL3, RAD51D, RALGAPB, RAP1B, RARB, RASGRF1, RASSF4, RBM44, RBM6, RCSD1, REG4, REPS2,
RETREG2, REXO1, RFC3, RFPL3, RGPD3, RGS22, RGS9, RIN3, RIPOR1, RNF128, RNF150, RNF19A, ROBO2, ROCK2, RPAIN, RPAP1, RPL3L, RPS2, RRP8, RSL1D1, RTN1, RTN3, RUVBL1, RWDD2B, RXFP1,
RXFP2, RYR1, RYR2, S100A7A, S1PR4, SACK1D, SACS, SALL1, SALL4, SCAF11, SCAF4, SCN10A, SCN11A, SEC31B, SEMA6A, SEMA7A, SEMG2, SENP1, SENP7, SERPINB5, SETBP1, SFTPD, SGPL1, SH2D1A, SH3BP2,
SHANK2, SHMT2, SIDT2, SIGLEC1, SIGLEC10, SIGLEC11, SIGLEC12, SIGLEC8, SIPA1L1, SIPA1L3, SIRT4, SLC12A4, SLC16A5, SLC17A4, SLC22A4, SLC24A3, SLC25A13, SLC25A23, SLC25A27, SLC25A42, SLC26A2, SLC26A6, SLC27A6, SLC35B2, SLC35D2,
SLC4A3, SLC4A8, SLC5A5, SLC5A6, SLC9A8, SMC5, SMCHD1, SNX13, SNX14, SNX5, SNX9, SOCS4, SPAG5, SPAG9, SPAM1, SPAST, SPATA31A1, SPECC1, SPEG, SPEN, SPINK5, SPNS2, SPO11, SPOPL, SPPL2C,
SPTAN1, SPTB, SRGAP2, ST6GAL2, ST8SIA5, STAG1, STAU2, STK25, STRIP2, SULT1E1, SUMF2, SYCP1, SYDE2, SYK, SYNE1, SYNM, SYT17, SYTL3, TACC2, TAFA3, TAS2R1, TAS2R42, TASOR, TASP1, TBC1D10B,
TBC1D5, TBC1D9, TBL1X, TBX19, TCEAL9, TCERG1, TCTN3, TECRL, TEDDM1, TESPA1, TEX2, TGOLN2, THAP2, TIGD6, TIMD4, TIMELESS, TJP3, TKT, TKTL2, TLL1, TLN2, TMC2, TMCO4, TMEM131, TMEM131L,
TMEM164, TMEM175, TMEM18, TMEM218, TMEM81, TMEM86A, TMPRSS11E, TNFRSF10A, TNFRSF10B, TNPO3, TNXB, TOP1, TOP3B, TPCN1, TRAF3, TRAF7, TRAM1, TRANK1, TRIM6, TRIM6-TRIM34, TRMT9B, TRO, TRPM1, TRPV1, TRPV6,
TSC22D3, TSHR, TTC21B, TTC23, TTC28, TTC29, TTC32, TTF1, TTLL11, TTN, TUBGCP4, TXNL4B, UBA7, UBLCP1, UBQLN3, UBR4, UBR7, UBTF, UGP2, UGT1A1, UGT1A10, UGT1A3, UGT1A4, UGT1A5, UGT1A6,
UGT1A7, UGT1A8, UGT1A9, UGT3A1, ULK1, UNC13A, UNC45A, UNC80, UPF3A, URB1, UROC1, USH2A, USP20, USP3, USP36, USP38, USP5, UTP6, VARS1, VIM, VPS13A, VPS13D, VPS16, VPS39, VTA1,
VWCE, VWF, WARS1, WBP1, WDFY3, WDR17, WDR48, WDR97, WIPI1, WNT10A, WNT3, XKRX, XRCC1, ZAP70, ZBTB32, ZBTB33, ZBTB34, ZC3H13, ZC3H7A, ZCCHC10, ZCCHC14, ZDBF2, ZDHHC5, ZFAND3, ZFHX4,
ZFP62, ZFP82, ZFYVE16, ZKSCAN3, ZNF106, ZNF12, ZNF132, ZNF133, ZNF148, ZNF205, ZNF233, ZNF250, ZNF284, ZNF285, ZNF292, ZNF385D, ZNF407, ZNF416, ZNF429, ZNF445, ZNF462, ZNF468, ZNF474, ZNF479, ZNF491,
ZNF497, ZNF513, ZNF519, ZNF532, ZNF549, ZNF562, ZNF606, ZNF616, ZNF628, ZNF691, ZNF70, ZNF700, ZNF74, ZNF76, ZNF808, ZNF831, ZNF835, ZNF836, ZNF841, ZNF852, ZNF860, ZNF880, ZNF93, ZNRD2, ZNRF3,
ZPLD1, ZRANB1, ZRANB3, ZSCAN21, ZYX, ZZEF1
